Organism: Gallus gallus
Source: Gene Ontology annotations
Aspect: biological process
Evidence codes: IBA biological aspect of ancestor; IEA electronic annotation

Genes annotated directly (4):
- B2M (beta-2-microglobulin): involved in, IEA
- IDE (insulin degrading enzyme): involved in, IEA
- TAP1 (transporter 1, ATP binding cassette subfamily B member, MHCB region): involved in, IBA; IEA
- TAP2 (transporter 2, ATP binding cassette subfamily B member, MHCB region): involved in, IEA

GO term: antigen processing and presentation of endogenous peptide antigen via MHC class I
The process in which an antigen-presenting cell expresses a peptide antigen of endogenous origin on its cell surface in association with an MHC class I protein complex. The peptide antigen is typically, but not always, processed from a whole protein. Class I here refers to classical class I molecules.
Identifier: GO:0019885
Synonyms: endogenous peptide antigen processing and presentation via MHC class I
Parent terms: is a antigen processing and presentation of peptide antigen via MHC class I; is a antigen processing and presentation of endogenous peptide antigen
